# Dejerine-Sottas syndrome

Organism: Homo sapiens
Source: Orphanet rare diseases and associated genes

A clinical entity that represents a severe phenotype of Charcot-Marie-Tooth disease characterized by onset occurring in infancy, severe motor weakness, delayed motor development, extremely slow nerve conduction (PMP22 (17p12), MPZ (1q22), EGR2 (10q21.1) and PRX (19q13.2) have been implicated.

Associated genes (4):
- MPZ (myelin protein zero): disease-causing germline mutation(s), PMID:8816708 PMID:12242557
- PMP22 (peripheral myelin protein 22): disease-causing germline mutation(s), PMID:18698610 PMID:12090401
- EGR2 (early growth response 2): disease-causing germline mutation(s), PMID:11523566
- PRX (periaxin): disease-causing germline mutation(s) (loss of function), PMID:11133365

Identifier: ORPHA:64748
Parent terms: is a Autosomal dominant hereditary demyelinating motor and sensory neuropathy; is a Autosomal recessive hereditary demyelinating motor and sensory neuropathy
